# histone H2A kinase activity

Organism: Macaca mulatta
Source: Gene Ontology annotations
Aspect: molecular function
Evidence codes: IEA electronic annotation

Catalysis of the transfer of a phosphate group to a histone H2A.

Genes annotated directly (1):
- BUB1 (BUB1 mitotic checkpoint serine/threonine kinase): enables, IEA

Further genes annotated to more specific terms (2):
DCAF1, RPS6KA5

Identifier: GO:0140995
Parent terms: is a histone kinase activity
Child terms with annotated genes: histone H2AS1 kinase activity (1); histone H2AT120 kinase activity (1)
